GO0006047 udp n acetylglucosamine metabolic process
Homo sapiens, miEAA, miRWalk GO mature

microRNAs (3):
hsa-miR-21-5p hsa-miR-375-3p hsa-miR-98-5p
